Organism: Rattus norvegicus
Source: Gene Ontology annotations
Aspect: biological process
Evidence codes: IDA direct assay; IEA electronic annotation; IMP mutant phenotype; ISO sequence orthology; ISS sequence or structural similarity

Genes annotated directly (9):
- Alox5 (arachidonate 5-lipoxygenase): involved in, ISS; ISO
- E2f2 (E2F transcription factor 2): involved in, IEA; ISO
- Flt1 (Fms related receptor tyrosine kinase 1): involved in, IDA PMID:23804076
- Klf2 (KLF transcription factor 2): involved in, IEA; ISO
- Sh2b3 (SH2B adaptor protein 3): involved in, IMP PMID:25628389
- Stard13 (StAR-related lipid transfer domain containing 13): acts upstream of or within, ISO
- Synj2bp (synaptojanin 2 binding protein): involved in, ISS; ISO
- Thbs1 (thrombospondin 1): involved in, IEA; ISO
- Zfp354c (zinc finger protein 354C): involved in, ISS; ISO

Genes annotated directly: involved in, ISO (17):
- Creb3l1 (cAMP responsive element binding protein 3-like 1)
- Epn1 (Epsin 1)
- Epn2 (epsin 2)
- Mir106a (microRNA 106a)
- Mir17 (microRNA 17)
- Mir18a (microRNA 18a)
- Mir19a (microRNA 19a)
- Mir20a (microRNA 20a)
- Mir221 (microRNA 221)
- Mir30e (microRNA 30e)
- Mir34a (microRNA 34a)
- Mir375 (microRNA 375)
- Mir377 (microRNA 377)
- Mir92a1 (microRNA 92a-1)
- Mir92a2 (microRNA 92a-2)
- Pik3cb (phosphatidylinositol-4,5-bisphosphate 3-kinase, catalytic subunit beta)
- Sema6a (semaphorin 6A)

Genes annotated directly: acts upstream of, ISO (4):
- Mir30c2 (microRNA 30c-2)
- Mir30c1 (microRNA 30c-1)
- Mir138-1 (microRNA 138-1)
- Mir138-2 (microRNA 138-2)

GO term: negative regulation of sprouting angiogenesis
Any process that stops, prevents or reduces the frequency, rate or extent of sprouting angiogenesis.
Identifier: GO:1903671
Synonyms: down regulation of sprouting angiogenesis; down-regulation of sprouting angiogenesis; downregulation of sprouting angiogenesis
Parent terms: is a negative regulation of angiogenesis; is a regulation of sprouting angiogenesis
Regulates: negatively regulates sprouting angiogenesis
Child terms with annotated genes: negative regulation of cell adhesion involved in sprouting angiogenesis (1)
